# Ischemic Cardiomyopathy

Organism: Homo sapiens
Source: Harmonizome dataset DisGeNET Gene-Disease Associations
Set type: disease
Association: gene-disease associations curated from genetic association studies
Measurement: genetic association by data aggregation from genome-wide association and other genetic association studies

Genes (106):
RNF111, ADRB1, ABCB1, CSF3, OGG1, AXL, MMP3, GRK5, ABCG2, CCN1, SERPINE1, ARHGAP1, NCAM1, PLN, ANGPT1, PDE5A, VEGFA, FOXM1, RUNX1, RENBP, ANKRD1, LMNA, SLC6A8, ADCYAP1, IFIT3,
VPS51, ALB, CSRP3, AGT, NOX4, CALR, MYC, BCL3, ALAS2, ATXN1, RBP4, ESRRB, PHLDA1, IL18, TNF, CHRNA4, AKT1, PGF, ACE2, RHOU, FOXP3, TIMP1, ESR1, NOX5, ZBP1,
CALCR, ANGPT2, SDHB, SLC5A1, SUGP1, TM7SF2, MBTPS1, CITED2, HAND1, KIF26B, IL34, ASB1, TXN, GRK3, WNT16, ATP2A2, TGFB1, TEK, ROR1, CACNA1C, SP100, SCARB1, GRK2, TPO, SPP1,
CEBPD, CASP3, PTGDR2, SCD, MAPK3, MME, NOS2, SLC6A4, SLC5A2, DMD, IGF1, HGF, CXCL12, PXDN, ADIPOQ, GJA1, GATA4, MUC2, PCDHGA3, PTK2B, HIF1A, NOS1, MPO, GH1, IGFBP3,
HIPK2, IL6, SMAD2, ACE, TRPM7, MARCKSL1

Link: https://www.disgenet.org/browser/0/1/0/C0349782
